PRP9
Saccharomyces cerevisiae, YeastEnrichr library PPI Hubs BioGRID 2018

Set type: interaction partners of the named gene

Genes (58):
- AHC1 (Ahc1p)
- ARO80 (Aro80p)
- BRR2 (ATP-dependent RNA helicase BRR2)
- CBC2 (nuclear cap-binding protein subunit CBC2)
- CCR4 (CCR4-NOT core exoribonuclease subunit CCR4)
- CDC27 (anaphase promoting complex subunit CDC27)
- CEF1 (Cef1p)
- CSE4 (centromeric DNA-binding histone H3-like protein CSE4)
- CTF19 (Ctf19p)
- CUS1 (U2 snRNP complex subunit CUS1)
- CWC21 (U2-type spliceosomal complex subunit CWC21)
- DHH1 (DExD/H-box ATP-dependent RNA helicase DHH1)
- LEA1 (U2 snRNP complex subunit LEA1)
- LSM4 (U6 snRNA complex subunit LSM4)
- LSR1 (ncRNA)
- MDM1 (Mdm1p)
- MER1 (Mer1p)
- MIF2 (Mif2p)
- MPT5 (Mpt5p)
- MRC1 (chromatin-modulating protein MRC1)
- MUD1 (Mud1p)
- NOP53 (Nop53p)
- NSI1 (Nsi1p)
- OKP1 (Okp1p)
- PET127 (Pet127p)
- PRP11 (spliceosome assembly protein PRP11)
- PRP19 (E3 ubiquitin-protein ligase PRP19)
- PRP2 (DEAH-box RNA-dependent ATPase PRP2)
- PRP21 (Prp21p)
- PRP8 (U4/U6-U5 snRNP complex subunit PRP8)
- RPN12 (proteasome regulatory particle lid subunit RPN12)
- RSE1 (U2 snRNP complex subunit RSE1)
- SCM3 (Scm3p)
- SEM1 (proteasome regulatory particle lid subunit SEM1)
- SF3A1
- SKP1 (SCF ubiquitin ligase subunit SKP1)
- SLX5 (SUMO-targeted ubiquitin ligase complex subunit SLX5)
- SMB1 (mRNA splicing protein SMB1)
- SMD1 (mRNA splicing protein SMD1)
- SMD3 (mRNA splicing protein SMD3)
- SME1 (mRNA splicing protein SME1)
- SMX2 (mRNA splicing protein SMX2)
- SMX3 (mRNA splicing protein SMX3)
- SNR14 (ncRNA)
- SNR19 (ncRNA)
- SNR6 (ncRNA)
- SNR7-L (ncRNA)
- SNR7-S (ncRNA)
- SNU66 (U4/U6-U5 snRNP complex subunit SNU66)
- SPC25 (kinetochore-associated Ndc80 complex subunit SPC25)
- SPO12 (Spo12p)
- SPP381 (U4/U6-U5 snRNP complex subunit SPP381)
- SSB2 (Hsp70 family ATPase SSB2)
- STO1 (Sto1p)
- TAF4 (Taf4p)
- ULS1 (translocase ULS1)
- URN1 (Urn1p)
- VPS72 (Vps72p)
